Organism: Caenorhabditis elegans
Source: Alliance of Genome Resources disease annotations
Evidence codes: IEA electronic annotation

Associated genes (1):
- emb-9 (Collagen alpha-1(IV) chain): implicated via orthology, IEA based on COL4A5 (Hsa)

Disease: X-linked Alport syndrome
An Alport syndrome that has material basis in mutation in the gene encoding the alpha-5 chain of basement membrane collagen type IV (COL4A5).
Identifier: DOID:0110034
Synonyms: ALPORT SYNDROME 1; ALPORT SYNDROME 1, X-LINKED RECESSIVE; ATS; ATS1; COL4A5-RELATED CONDITION; COL4A5-RELATED DISORDERS
Parent terms: is a X-linked dominant disease; is a Alport syndrome; is a Deafness
